Gene list: TG(20:3n6/24:0/o-18:0)
Species: Homo sapiens
Database: Harmonizome dataset HMDB Metabolites of Enzymes
Link: http://www.hmdb.ca/metabolites/HMDB53736
Set type: metabolite
Association: protein-metabolite associations by manual literature curation
Measurement: association by literature curation

Genes (34):
APOA1 APOA4 APOA5 APOB APOC3 APOE CD36 CEL CES1 CETP CPT1A CPT1B CPT2 DGAT1 DGAT2 LIPA LIPC LIPE LIPF LIPG LPL MGLL MOGAT1 MOGAT2 MOGAT3
MTTP P4HB PLB1 PNLIP PNLIPRP1 PNLIPRP2 PNPLA3 PNPLA4 SLC27A1
